Organism: Homo sapiens
Source: Harmonizome dataset GeneRIF Biological Term Annotations
Set type: biological term
Association: gene-biological term associations from literature-supported statements describing functions of genes
Measurement: association by literature curation

Genes (11):
ALK BAP1 BRAF CD163 CDKN2A GNA11 GNAQ HRAS IGF2BP3 MKI67 TRPM1

Set: spitz
